# amelogenesis imperfecta type 3A

Organism: Mus musculus
Source: Alliance of Genome Resources disease annotations
Evidence codes: IEA electronic annotation

An amelogenesis imperfecta type 3 that has material basis in heterozygous mutation in the FAM83H gene on chromosome 8q24.

Associated genes (1):
- Sack1h (scaffolding CK1 anchoring protein H): implicated via orthology, IEA based on SACK1H (Hsa)

Identifier: DOID:0110055
Synonyms: ADHCAI; AI3A; amelogenesis imperfecta, hypocalcification type, autosomal dominant; amelogenesis imperfecta hypomineralization type; amelogenesis imperfecta type IIIA; FAM83H-related condition
Parent terms: is a autosomal dominant disease; is a amelogenesis imperfecta type 3
